Influenza A virus (A/goose/Guangdong/1/1996(H5N1)) matrix protein 1 (gene: M1)
Homo sapiens, Enrichr library Virus-Host PPI P-HIPSTer 2020

Set type: human proteins that interact, or are predicted to interact, with a virus or viral protein
Resource: http://phipster.org/

Genes (49):
FN1, EP300, SRC, HSPA8, SMARCA4, STAT1, GRB2, MSN, ABHD12B, ATM, ATAD2B, PGAP1, YWHAQ, YWHAB, TLN2, TCERG1, IL12B, ESR1, YWHAE, RAD23B, YWHAZ, PTK2, HSPA5, APP, GRK2,
CUL1, BAG3, PRPF6, CTNNB1, HSPA4, PEX5, SPTA1, CHERP, ABL1, PPME1, VARS1, B2M, SGTA, MTSS2, COA6, YWHAG, EZR, EPHX4, CYC1, TRIM28, PSME3, STAT3, ATAD2, PTK2B
